Osteosclerosis of the base of the skull
Homo sapiens, Human Phenotype Ontology gene annotations

An increase in bone density affecting the basicranium (base of the skull).

Identifier: HP:0005746
Synonyms: Osteosclerosis of the skull base
Parent terms: is a Craniofacial osteosclerosis

Genes with this phenotype in their diseases (4):
- CLCN7 (Cl-/H+ antiporter 7): Albers-Schönberg osteopetrosis (ORPHA:53, occasional); Intermediate osteopetrosis (ORPHA:210110, frequent)
- PLEKHM1 (pleckstrin homology and RUN domain containing M1): Intermediate osteopetrosis (ORPHA:210110, frequent)
- SLC39A14 (solute carrier family 39 member 14): hyperostosis cranialis interna (OMIM:144755, 13/13)
- TCIRG1 (T cell immune regulator 1, ATPase H+ transporting V0 subunit a3): Intermediate osteopetrosis (ORPHA:210110, frequent)
